Disease: Adult-Onset Dystonias
Species: Homo sapiens
Database: DisGeNET, all sources
UMLS: C0752197
Class: Disease or Syndrome

Score 0.3 or more (7):
- TOR1A (torsin family 1 member A)
- GNAL (G protein subunit alpha L)
- GLRA1 (glycine receptor alpha 1)
- ALDH5A1 (aldehyde dehydrogenase 5 family member A1)
- PRKRA (protein activator of interferon induced protein kinase EIF2AK2)
- KMT2B (lysine methyltransferase 2B)
- THAP1 (THAP domain containing 1)

Score below 0.1, mostly text-mined (2):
BDNF, CIZ1
